Organism: Homo sapiens
Source: ChEA3 tissue library, hematopoietic
Content: genes co-expressed with the factor in samples of this tissue

Co-expressed genes (300):
GAPDHP57, PSEN2, RPL6P12, DHDH, SUOX, PIGB, SSR1, RP11-211N8.3, PHF8, CRIPTOP7, RP3-418A9.3, RP11-82O2.2, CASP9, ZNF839, ZNF347, CRIP1P2, ZNF235, CNTF, CIAPIN1P, NBPF20, EIF1P4, SLFN11, PIAS3, ENPEP, PUDP,
EIF2S3, NAXD, KASH5, WFDC12, MLLT3, SYT11, PSTK, TAFAZZIN, GLUD1, OLFM3, CYP2U1, GDPD3, OR7E148P, JAK3, CTD-2561J22.1, DDX28, RPS16P8, RAD51L3-RFFL, RAB3C, CPAMD8, VWA1, DLAT, DNAJC18, PRELP, AGGF1,
XKR4, HIF3A, RP11-156P1.2, STK3, TMEM69, PIGR, RP11-325L12.5, AC002486.2, TOR1AIP2, OR7E46P, TTC3, BCKDHB, MPV17L, LUZP4, TBX4, ZNF718, CYP17A1, NLRP9, GPR31, RP11-617J18.1, BZW1, GMEB1, AC092106.2, KCNJ5, PARN,
LRRC74B, KIAA1210, PPP1CB, RP11-404P21.8, SLC39A12, EML1, ZNF529, MTRF1, IYD, RABEPKP1, H2BC2P, EEF1DP7, ZNF724, MOGAT3, NPFFR1, PTPN20, FBXO36, ITGB8, SLCO1B3, TCF23, VN1R17P, DCAF16, PEAR1, PKNOX2, C1orf56,
EEF1A1P14, SUPT20HL1, ACOXL, ACBD7, RIN2, MIDEAS, SCARF1, RGPD5, GGT6, MCTP1, TLK1, ULK4P2, PTBP2, RPEP4, RP11-159F24.2, NMNAT1, AC159540.14, RP11-382D8.5, CCNYL1, RO60, AP4S1, MOCOS, VSTM2A, TSLIG3C, DNHD1,
USHBP1, EPHA1, AC018867.1, MAGED2, SLITRK2, UBE2D4, ZNF33A, PSMB4, C20orf144, RP11-347C12.3, CRK, CALCRL, NR1I3, GTF2IRD1, GPRASP3, BMERB1, ADAM28, RP11-122L4.2, SCIN, TAF1L, CCDC40, PRKN, BNIP3P28, RP11-74M13.4, NFIB,
CFAP221, WDR93, C10orf95, GHR, KCNE4, RP11-680E19.1, SPACA6, RP11-586D19.1, SMARCAL1, FER1L4, EEF1A1P22, LRRC75A, TYRO3, PDE4C, GREB1, RPS20P32, SULT2A1, FKBP9, MKRN9P, RP11-229P13.2, CA5A, NKAIN2, ZNF716, PRPF38A, RP5-1021I20.4,
AC006548.19, CEP70, POPDC1, TESPA1, CFTR, BP-2168N6.3, RP11-793H13.12, OVGP1, SAMD5, FOXI3, SLC16A10, UBE2Q2P16, PLA2G4C, SULT1C4, AC104451.2, ACOT11, CNKSR3, CCDC148, MLXIPL, CTC-281F24.3, RBM22P2, SLC28A2, FRMPD2, KIR3DX1, DAPK2,
PRR3, CTC-458A3.1, SH2D3A, PAK3, RPS7P13, NICN1, LRRTM2, FNIP1, CNPY2, RP11-400K9.2, LRRC58, NPAP1, PAQR7, OPA3, INKA1, C2orf92, AIPL1, CFL1P1, MYH7B, ZNF454, YWHAQP5, TRMT10B, EEF1A1P11, SSTR2, ERCC3,
CFAP92, TRPV3, SLC27A6, ZNF567, GALR1, RBFOX3, GLG1, EFCAB12, LLNLF-187D8.1, POFUT4, ERN2, EYS, DNAH7, AC073065.3, ZNF556, DOCK8-AS1, FUT2, TMC7, HNRNPA1P56, CD109, MAGI2, CEACAM5, AC016712.1, CHST5, HCN1,
FLT3LG, RAC1P2, RD3L, SH2D6, RP11-157L3.11, PANX1, TSPAN10, FBXO27, RP11-169L17.3, EBF2, MGP, CYP27C1, MGAT4C, LRRC63, CFI, CTD-2547L16.3, CHST6, NPY6RP, ADAM29, PCDHA5, ZNF774, TOP6BL, AARSD1, PROSER3, SLC47A2,
AC073551.1, OR7E12P, TTC16, SLC16A7, NOS1, RP11-111M22.2, TECRL, ALG11, HAMP, ZNF684, ADRB3, PCDHB1, STRA6, DISP2, RP11-363H12.1, RAB29, LGI1, RP11-44F14.1, CELA2A, Z97634.3, SYP, SEMA4F, MTFMT, P2RX5-TAX1BP3, NIPAL1

Transcription factor: MECOM (MDS1 and EVI1 complex locus)
